Organism: Homo sapiens
Source: DSigDB
Evidence: kinase inhibitor profiling, Roche panel

Targets (8):
- AURKA (aurora kinase A): Ki 3.16228 nM
- CSF1R (colony stimulating factor 1 receptor): Ki 5.01187 nM
- FLT1 (fms related receptor tyrosine kinase 1): Ki 1.0 nM
- FLT3 (fms related receptor tyrosine kinase 3): Ki 1.0 nM
- FLT4 (fms related receptor tyrosine kinase 4): Ki 5.01187 nM
- KDR (kinase insert domain receptor): Ki 5.01187 nM
- LCK (LCK proto-oncogene, Src family tyrosine kinase): Ki 2.51189 nM
- NTRK3 (neurotrophic receptor tyrosine kinase 3): Ki 7.94328 nM

Compound: CHEMBL1967720
